microRNA set: superoxide-generating NADPH oxidase activator activity (GO:0016176)
Species: Mus musculus
Database: miEAA, GO Annotations indirect mature

microRNAs (12):
- mmu-miR-31-5p
- mmu-miR-448-3p
- mmu-miR-136-5p
- mmu-miR-1264-3p
- mmu-miR-298-5p
- mmu-miR-709
- mmu-miR-150-5p
- mmu-miR-15a-5p
- mmu-miR-1199-5p
- mmu-miR-137-3p
- mmu-miR-26a-5p
- mmu-miR-3961
